GO term: protein deubiquitination
Species: Xenopus laevis
Database: Gene Ontology annotations
Description: The removal of one or more ubiquitin groups from a protein.
Identifier: GO:0016579
Synonyms: deubiquitination; protein deubiquitinylation; protein deubiquitylation
Parent terms: is a protein modification by small protein removal
Child terms with annotated genes: monoubiquitinated protein deubiquitination (1); protein K29-linked deubiquitination (3); protein K11-linked deubiquitination (1); protein K63-linked deubiquitination (12); protein K48-linked deubiquitination (7); protein linear deubiquitination (3); protein K27-linked deubiquitination (1); protein K33-linked deubiquitination (3)
Aspect: biological process
Evidence codes: IEA electronic annotation; ISS sequence or structural similarity

Genes annotated directly (2):
- bap1.L (BRCA1 associated deubiquitinase 1 L homeolog): acts upstream of or within, ISS
- otud6b.L (OTU deubiquitinase 6B L homeolog): acts upstream of or within, ISS

Genes annotated directly: acts upstream of or within, IEA (81):
- atxn3.L (ataxin 3 L homeolog)
- atxn3.S (ataxin 3 S homeolog)
- cyld.L (CYLD lysine 63 deubiquitinase L homeolog)
- josd1.L (Josephin domain containing 1 L homeolog)
- josd1.S (Josephin domain containing 1 S homeolog)
- josd2.L (Josephin domain containing 2 L homeolog)
- otub1.L (OTU deubiquitinase, ubiquitin aldehyde binding 1 L homeolog)
- otub1.S (OTU deubiquitinase, ubiquitin aldehyde binding 1 S homeolog)
- otub2.S (OTU deubiquitinase, ubiquitin aldehyde binding 2 S homeolog)
- otud7a.L (OTU deubiquitinase 7A L homeolog)
- otud7a.S (OTU deubiquitinase 7A S homeolog)
- otud7b.L (OTU deubiquitinase 7B L homeolog)
- stambp.L (STAM binding protein L homeolog)
- stambp.S (STAM binding protein S homeolog)
- stambpl1.L (STAM binding protein like 1 L homeolog)
- stambpl1.S (STAM binding protein like 1 S homeolog)
- uchl3.L (ubiquitin C-terminal hydrolase L3 L homeolog)
- uchl3.S (ubiquitin C-terminal hydrolase L3 S homeolog)
- uchl5.L (ubiquitin C-terminal hydrolase L5 L homeolog)
- uchl5.S (ubiquitin C-terminal hydrolase L5 S homeolog)
- usp1.L (ubiquitin specific peptidase 1 L homeolog)
- usp1.S (ubiquitin specific peptidase 1 S homeolog)
- usp12b.S (ubiquitin specific peptidase 12b S homeolog)
- usp13.L (ubiquitin specific peptidase 13 L homeolog)
- usp13.S (ubiquitin specific peptidase 13 S homeolog)
- usp14.L (ubiquitin specific peptidase 14 L homeolog)
- usp14.S (ubiquitin specific peptidase 14 S homeolog)
- usp15.L (ubiquitin specific peptidase 15 L homeolog)
- usp15.S (ubiquitin specific peptidase 15 S homeolog)
- usp16.L (ubiquitin specific peptidase 16 L homeolog)
- usp16.S (ubiquitin specific peptidase 16 S homeolog)
- usp18.L (ubiquitin specific peptidase 18 L homeolog)
- usp19.S (ubiquitin specific peptidase 19 S homeolog)
- usp2.L (ubiquitin specific peptidase 2 L homeolog)
- usp2.S (ubiquitin specific peptidase 2 S homeolog)
- usp21.S (ubiquitin specific peptidase 21 S homeolog)
- usp22.L (ubiquitin specific peptidase 22 L homeolog)
- usp22.S (ubiquitin specific peptidase 22 S homeolog)
- usp24.L (ubiquitin specific peptidase 24 L homeolog)
- usp24.S (ubiquitin specific peptidase 24 S homeolog)
- usp25.L (ubiquitin specific peptidase 25 L homeolog)
- usp28.L (ubiquitin specific peptidase 28 L homeolog)
- usp3.L (ubiquitin specific peptidase 3 L homeolog)
- usp3.S (ubiquitin specific peptidase 3 S homeolog)
- usp30.L (ubiquitin specific peptidase 30 L homeolog)
- usp31.L (ubiquitin specific peptidase 31 L homeolog)
- usp31.S (ubiquitin specific peptidase 31 S homeolog)
- usp32.L (ubiquitin specific peptidase 32 L homeolog)
- usp32.S (ubiquitin specific peptidase 32 S homeolog)
- usp33.L (ubiquitin specific peptidase 33 L homeolog)
- usp33.S (ubiquitin specific peptidase 33 S homeolog)
- usp34.L (ubiquitin specific peptidase 34 L homeolog)
- usp34.S (ubiquitin specific peptidase 34 S homeolog)
- usp36.S (ubiquitin specific peptidase 36 S homeolog)
- usp37.L (ubiquitin specific peptidase 37 L homeolog)
- usp37.S (ubiquitin specific peptidase 37 S homeolog)
- usp38.L (ubiquitin specific peptidase 38 L homeolog)
- usp38.S (ubiquitin specific peptidase 38 S homeolog)
- usp39.L (ubiquitin specific peptidase 39 L homeolog)
- usp39.S (ubiquitin specific peptidase 39 S homeolog)
- usp4.L (ubiquitin specific peptidase 4 L homeolog)
- usp4.S (ubiquitin specific peptidase 4 S homeolog)
- usp40.L (ubiquitin specific peptidase 40 L homeolog)
- usp42.L (ubiquitin specific peptidase 42 L homeolog)
- usp43.L (ubiquitin specific peptidase 43 L homeolog)
- usp45.L (ubiquitin specific peptidase 45 L homeolog)
- usp47.L (ubiquitin specific peptidase 47 L homeolog)
- usp47.S (ubiquitin specific peptidase 47 S homeolog)
- usp48.L (ubiquitin specific peptidase 48 L homeolog)
- usp49.S (ubiquitin specific peptidase 49 S homeolog)
- usp5.L (ubiquitin specific peptidase 5 L homeolog)
- usp5.S (ubiquitin specific peptidase 5 S homeolog)
- usp53.L (ubiquitin specific peptidase 53 L homeolog)
- usp53.S (ubiquitin specific peptidase 53 S homeolog)
- usp54.L (ubiquitin specific peptidase 54 L homeolog)
- usp7.L (ubiquitin specific peptidase 7 (herpes virus-associated) L homeolog)
- usp7.S (ubiquitin specific peptidase 7 (herpes virus-associated) S homeolog)
- usp8.L (ubiquitin specific peptidase 8 L homeolog)
- usp8.S (ubiquitin specific peptidase 8 S homeolog)
- usp9x.L (ubiquitin specific peptidase 9 X-linked L homeolog)
- usp9x.S (ubiquitin specific peptidase 9 X-linked S homeolog)

Genes annotated directly: acts upstream of or within, IEA; ISS (7):
- usp12.L (ubiquitin specific peptidase 12 L homeolog)
- usp10.L (ubiquitin specific peptidase 10 L homeolog)
- usp44.S (ubiquitin specific peptidase 44 S homeolog)
- usp10.S (ubiquitin specific peptidase 10 S homeolog)
- usp12.S (ubiquitin specific peptidase 12 S homeolog)
- usp20.L (ubiquitin specific peptidase 20 L homeolog)
- usp44.L (ubiquitin specific peptidase 44 L homeolog)

Further genes annotated to more specific terms (12):
brcc3.L, mindy3.S, mindy4.L, otud4.S, otud5.L, otud5.S, otulin.S, spata2.L, spata2.S, yod1.L, zranb1.L, zranb1.S
